# BL4950 (HMGN3)

Organism: Homo sapiens
Source: Harmonizome dataset NURSA Protein Complexes
Set type: protein complex
Association: protein-protein complex associations by identification of protein in complex recovered using IP-MS
Measurement: protein complex by immuno-precipitation followed by mass spectrometry

Genes (233):
ACTG1 ACTG2 ACTL6A AHNAK AHSA1 AIP ANLN ANXA2 API5 ARHGAP1 CAPZA1 CAPZA2 CAPZB CCT2 CCT3 CCT4 CCT5 CCT6A CCT7 CCT8 CD2AP CDC42EP4 CEP44 CHD5 CHD8
CKAP5 CLASP1 CLASP2 CNOT1 CNOT11 CNOT7 CNOT9 COPZ1 CROT DCD DDIT4 DDX19A DDX39A DDX46 DDX5 DEK DIAPH3 DNM1L DNM2 DNM3 DPYSL2 DPYSL3 DSP DYNC1H1 EEF1A1
EEF1A2 EFTUD2 EIF4A1 EIF4A2 EIF4A3 EIF4G1 ELAVL1 EPPK1 EPRS1 ESRP2 EXOSC1 EXOSC10 FAF1 FASN FLYWCH2 GATAD2B GCN1 GPRIN1 GTF2I GTF2IRD2B GTF3C5 H2BC10 HCFC1 HDAC1 HEATR1
HEATR5A HELLS HLTF HNRNPK HNRNPU HSP90AA1 HSP90AB1 HSP90B1 HSPA1B HSPA1L HSPA2 HSPA5 HSPA6 HSPA8 HSPB1 HSPD1 IPO9 IQGAP1 KHDRBS1 KIF11 KIF23 KIF2C KIFC1 KMT5C KPNA1
KPNB1 LARS1 LIMS3 LMNA LOC390998 MAD1L1 MAGED2 MAP2K2 MAP2K7 MAP4 MED30 MICAL2 MLH1 MOB1A MSH2 MSH6 MTA2 NADSYN1 NCAPG NDE1 NDEL1 NDRG1 NDUFV1 NELFCD NFATC2IP
NIBAN2 NOLC1 NPM1 NTPCR NUCLEOLIN NUDC NUMA1 NUP210L PARP1 PATL1 PCBP1 PCBP2 PCBP3 PDXDC1 PFKP PLA2G4A PLIN3 PLOD1 PRDX1 PRKDC PSMC6 PSME3 PTBP1 PUF60 PUM1
PWP1 RACGAP1 RAD51AP1 RAVER1 RBM17 RCN1 RCOR1 RFC1 RFC2 RFC3 RFC4 RFC5 RFX5 RIF1 RPA1 RPA2 RPL10 RPL13 RPL14 RPL19 RPL21 RPL23A RPL24 RPL7 RPL7A
RPL8 RPLP0 RPRD2 RPS3 RPS4Y1 RUVBL1 RUVBL2 RXRA RXRB SAR1A SEPTIN10 SEPTIN2 SEPTIN6 SEPTIN7 SEPTIN8 SEPTIN9 SFPQ SKIC8 SLX9 SMARCA4 SMARCB1 SMARCC2 SMC3 SMC4 SNRNP200
SRP14 SSRP1 STUB1 TAF6 TCOF1 TMPO TPR TRIM28 TRIP13 TTK TUBA1C TUBA3E TUBA4A TUBB TUBB2A TUBB4B TUBB6 TUBB7P TUBG2 TUBGCP2 U2AF1 U2AF2 UBA5 UBA52 UBE2Z
VIM WDR91 WRNIP1 XPO1 XRCC1 XRCC5 XRCC6 YWHAE
